# negative regulation of G protein-coupled receptor internalization

Organism: Mus musculus
Source: Gene Ontology annotations
Aspect: biological process
Evidence codes: IEA electronic annotation; ISO sequence orthology; ISS sequence or structural similarity

Any process that stops, prevents or reduces the frequency, rate or extent of G protein-coupled receptor internalization.

Genes annotated directly (2):
- Necab2 (N-terminal EF-hand calcium binding protein 2): involved in, IEA; ISO
- Ubqln2 (ubiquilin 2): involved in, ISS; IEA; ISO

Identifier: GO:1904021
Synonyms: down regulation of G-protein coupled receptor internalization; down-regulation of G-protein coupled receptor internalization; downregulation of G-protein coupled receptor internalization; negative regulation of G-protein coupled receptor internalization
Parent terms: is a negative regulation of receptor internalization; is a regulation of G protein-coupled receptor internalization
Regulates: negatively regulates G protein-coupled receptor internalization
